Organism: Homo sapiens
Source: Enrichr library Jensen COMPARTMENTS
Set type: proteins located in a subcellular compartment
Resource: http://compartments.jensenlab.org/

Genes (11):
- AIM2 (absent in melanoma 2)
- NLRP3 (NLR family pyrin domain containing 3)
- PYCARD (PYD and CARD domain containing)
- NLRP6 (NLR family pyrin domain containing 6)
- CASP4 (caspase 4)
- CASP5 (caspase 5)
- GSDMD (gasdermin D)
- NLRC4 (NLR family CARD domain containing 4)
- CASP1 (caspase 1)
- NLRP1 (NLR family pyrin domain containing 1)
- CARD8 (caspase recruitment domain family member 8)

Gene list: Inflammasome complex
